# regulation of exit from mitosis

Organism: Homo sapiens
Source: Gene Ontology annotations
Aspect: biological process
Evidence codes: IBA biological aspect of ancestor; IDA direct assay; IEA electronic annotation; IMP mutant phenotype; NAS non-traceable author statement; TAS traceable author statement

Any process involved in the progression from anaphase/telophase to G1 that is associated with a conversion from high to low mitotic CDK activity.

Genes annotated directly (11):
- PPP1R9B (protein phosphatase 1 regulatory subunit 9B): involved in, NAS PMID:11278317
- ANLN (anillin, actin binding protein): involved in, TAS PMID:10931866
- CDC14B (cell division cycle 14B): involved in, IBA
- SIRT2 (sirtuin 2): involved in, NAS PMID:12697818
- ZW10 (zw10 kinetochore protein): involved in, IDA PMID:11146660
- CDC14C (cell division cycle 14C): involved in, IBA
- NPM2 (nucleophosmin/nucleoplasmin 2): involved in, IMP PMID:12714744
- CDC23 (cell division cycle 23): involved in, TAS PMID:9790767
- CDC14A (cell division cycle 14A): involved in, IBA
- MAD2L1BP (MAD2L1 binding protein): involved in, IMP PMID:12456649; IEA
- KNTC1 (kinetochore associated 1): involved in, NAS PMID:11146660

Further genes annotated to more specific terms (4):
TGFB1, UBE2C, BIRC5, RGCC

Identifier: GO:0007096
Parent terms: is a regulation of mitotic cell cycle phase transition
Regulates: regulates exit from mitosis
Child terms with annotated genes: negative regulation of exit from mitosis (1); positive regulation of exit from mitosis (3)
